# atrial cardiac muscle cell to AV node cell communication by electrical coupling

Organism: Canis lupus familiaris
Source: Gene Ontology annotations
Aspect: biological process
Evidence codes: IBA biological aspect of ancestor; IEA electronic annotation

The process that mediates signaling interactions between an atrial cardiomyocyte and an AV node cell by transfer of current between their adjacent cytoplasms via intercellular protein channels.

Genes annotated directly (1):
- GJA5 (gap junction protein alpha 5): involved in, IBA; IEA

Identifier: GO:0086044
Synonyms: atrial cardiomyocyte to atrioventricular node cell communication by electrical coupling; atrial cardiomyocyte to AV node cell communication by electrical coupling
Parent terms: is a cell communication by electrical coupling involved in cardiac conduction; is a atrial cardiac muscle cell to AV node cell communication
